oligosaccharyl transferase activity
Macaca mulatta, Gene Ontology annotations

Catalysis of the transfer of a oligosaccharyl group to an acceptor molecule, typically another carbohydrate or a lipid.

Identifier: GO:0004576
Synonyms: oligosaccharide transferase activity
Parent terms: is a hexosyltransferase activity
Child terms with annotated genes: dolichyl-diphosphooligosaccharide-protein glycotransferase activity (2)
Aspect: molecular function
Evidence codes: IEA electronic annotation

Genes annotated directly (2):
- STT3A (STT3 oligosaccharyltransferase complex catalytic subunit A): enables, IEA
- STT3B (STT3 oligosaccharyltransferase complex catalytic subunit B): enables, IEA
